Organism: Homo sapiens
Source: Enrichr library DisGeNET
Set type: genes associated with a disease
Resource: https://www.disgenet.org

Genes (43):
ABL2, ACAD9, AIFM1, COQ4, DNM1L, FARS2, FASTKD2, FBXL4, FOXRED1, HSD17B6, LARS1, LARS2, MFF, MMP1, MT-ATP6, MT-CO2, MT-CYB, MT-ND5, MT-TK, MT-TL1, MTRFR, NDUFA1, NDUFAF4, NDUFB11, NDUFS2,
NDUFS4, NDUFV2, NTF4, OPA1, PPARGC1A, RARS2, RERE, RNASEH1, RNR2, SCO2, SUCLA2, SUCLG1, TARS2, TK2, TMEM70, TTC19, TXNRD1, VARS2

Gene list: Mitochondrial Encephalomyopathies
